Organism: Mus musculus
Source: miEAA, miRTarBase mature

microRNAs (14):
mmu-miR-15a-5p, mmu-miR-466l-5p, mmu-miR-15b-5p, mmu-miR-1906, mmu-miR-466k, mmu-miR-466i-5p, mmu-miR-1907, mmu-miR-195a-5p, mmu-miR-466n-5p, mmu-miR-322-5p, mmu-miR-669d-5p, mmu-miR-466d-5p, mmu-miR-497a-5p, mmu-miR-16-5p

microRNA set: Pacsin2
